Set: TG(20:4(8Z,11Z,14Z,17Z)/22:1(13Z)/20:5(5Z,8Z,11Z,14Z,17Z))
Species: Homo sapiens
Database: Harmonizome dataset HMDB Metabolites of Enzymes
Link: http://www.hmdb.ca/metabolites/HMDB55602
Set type: metabolite
Association: protein-metabolite associations by manual literature curation
Measurement: association by literature curation

Genes (34):
- APOA1 (apolipoprotein A1)
- APOA4 (apolipoprotein A4)
- APOA5 (apolipoprotein A5)
- APOB (apolipoprotein B)
- APOC3 (apolipoprotein C3)
- APOE (apolipoprotein E)
- CD36 (CD36 molecule (CD36 blood group))
- CEL (carboxyl ester lipase)
- CES1 (carboxylesterase 1)
- CETP (cholesteryl ester transfer protein)
- CPT1A (carnitine palmitoyltransferase 1A)
- CPT1B (carnitine palmitoyltransferase 1B)
- CPT2 (carnitine palmitoyltransferase 2)
- DGAT1 (diacylglycerol O-acyltransferase 1)
- DGAT2 (diacylglycerol O-acyltransferase 2)
- LIPA (lipase A, lysosomal acid type)
- LIPC (lipase C, hepatic type)
- LIPE (lipase E, hormone sensitive type)
- LIPF (lipase F, gastric type)
- LIPG (lipase G, endothelial type)
- LPL (lipoprotein lipase)
- MGLL (monoglyceride lipase)
- MOGAT1 (monoacylglycerol O-acyltransferase 1)
- MOGAT2 (monoacylglycerol O-acyltransferase 2)
- MOGAT3 (monoacylglycerol O-acyltransferase 3)
- MTTP (microsomal triglyceride transfer protein)
- P4HB (prolyl 4-hydroxylase subunit beta)
- PLB1 (phospholipase B1)
- PNLIP (pancreatic lipase)
- PNLIPRP1 (pancreatic lipase related protein 1)
- PNLIPRP2 (pancreatic lipase related protein 2 (gene/pseudogene))
- PNPLA3 (patatin like domain 3, 1-acylglycerol-3-phosphate O-acyltransferase)
- PNPLA4 (patatin like domain 4, phospholipase and triacylglycerol lipase)
- SLC27A1 (solute carrier family 27 member 1)
